Gene list: PMC8884917-jci-132-139828-s092.xlsx-SLE DEgenes Refed1NR Refed1 mon-Supplemental Table 6 Overlapping Genes That Are Downregulated In LPS-activated Monocytes With NR Administration In Vivo IRF6
Species: Homo sapiens
Database: Enrichr library Rummagene transcription factors
Study: PMC8884917
Set type: gene sets mined from supplementary tables of open-access papers
Resource: https://rummagene.com/

Genes (12):
- EGR3 (early growth response 3)
- GNGT2 (G protein subunit gamma transducin 2)
- IFIT3 (interferon induced protein with tetratricopeptide repeats 3)
- IFITM1 (interferon induced transmembrane protein 1)
- IFITM3 (interferon induced transmembrane protein 3)
- MS4A4A (membrane spanning 4-domains A4A)
- MS4A4E (membrane spanning 4-domains A4E)
- PARP14 (poly(ADP-ribose) polymerase family member 14)
- RIGI (RNA sensor RIG-I)
- RSAD2 (radical S-adenosyl methionine domain containing 2)
- UBE2L6 (ubiquitin conjugating enzyme E2 L6)
- XAF1 (XIAP associated factor 1)
